CAKI1
Homo sapiens, Harmonizome dataset BioGPS Cell Line Gene Expression Profiles

Set type: cell line
Association: gene-cell line associations by differential expression of gene across cell lines
Measurement: gene expression by microarray

High expression (584):
P2RX3, ZFHX4, MSR1, THRB, KCNJ8, KRT12, KMO, TIAM2, ATP4A, NME5, BMP5, IKZF2, CLSTN2, BHMT2, DIAPH3, MOXD1, ADAM2, DPY19L1P1, FLG, UFC1, EGFL6, CLTC, TRAM1, HELZ, XPC,
NPLOC4, ZFR2, P3H2, TBC1D5, BICC1, MOSPD1, GLS, TOM1L1, F9, GPRC5C, FGFR2, PTPRB, NUDT13, CYTL1, PDZK1IP1, TDRD12, ABCC9, PAPOLB, GCM2, MAP3K13, LACTB2, POGLUT2, TMCO1, ADRA2B, NPEPPS,
ISLR, ZDHHC17, IFNA5, RNF2, TFG, ATP5PD, SIRT7, MMP24, ARHGEF38, CASQ1, PHLPP2, CACNG5, PROCR, PCTP, DENND1B, ANXA2P3, HOXA10, PRRG1, GFRA1, WNT2, PAGE4, RGS7, KCNJ16, PBLD, TACSTD2,
ZNF770, SIRPB1, DNAAF11, KCND1, KITLG, ZBTB20, PSMC2, KCNA4, PGAM1, ESRRG, CRYBA4, NPHS2, PPME1, TBX4, ZNF235, KCNJ1, SMAD7, PRR13, POMP, GOLPH3L, SYCE1L, CYREN, KRTAP9-9, TAS2R13, HOXA4,
MTSS2, RAB40B, MAP3K1, DLD, MRPS7, PHAF1, FTO, COPZ1, CLOCK, SEC22A, ZSCAN2, TXK, ZNF771, TRADD, CLC, DNAAF1, NBEA, CYP3A5, VTCN1, PADI3, S1PR1, CRISPLD2, PLAC8, DOK2, IKBKE,
TPK1, SPX, OR52A1, JPT1, TCHH, DEF8, APOBEC3F, DAZAP2, CRHR2, ARSB, SDC4, HSBP1, ARPC3, MED31, ZIC3, HSPB8, CD40LG, LAMP5, AZU1, GABRD, RO60, CEP112, GDF9, AMMECR1, SYNPO,
PSMD4, DHX40, ACOX1, TNN, APPBP2, DELEC1, PPP2R3A, MGMT, PFDN1, SREK1IP1, ATG7, NANOG, DGKG, WDR45B, SLC22A2, NXPE3, PRKCA, HMHB1, NOS1, AP1G1, CDH22, ELL2, C2orf42, DRD1, DOK4,
HSD3B2, STAT4, SAA3P, NRG1, GPATCH2, RRAD, MMP7, STK32B, ADAM8, LYRM9, NDRG4, THBS4, MAP1LC3C, SKAP2, GNAT2, MAEA, CRYZ, NTRK1, LTBR, ANXA2P2, TRHR, ITGA8, TNS3, INSL6, NR2F2,
ELF3, IKZF3, HAVCR1, PGK1, TRMT1L, CDC73, TBR1, MAN2B2, OTC, PYY, KLHDC8A, MAGEL2, CCDC82, SLAMF8, PKP1, YTHDF3, TMEM208, SQSTM1, WSCD2, TAF15, COTL1, TACR1, ALDH1A1, EGOT, MET,
JADE1, ATP6V0E1, RPGRIP1L, DIO1, HHAT, CTAGE1, RFPL3S, HERC4, GNAO1, GOLGB1, LINC00652, UBQLN3, B3GALT1, CCNK, CCL4, TBC1D12, ABI3BP, SLC4A8, LGALS8, ASB8, RARS1, PLCB4, RAB11FIP1, CMKLR1, LY6G6D,
CD1A, BST1, GNG4, PDZD7, PYCARD, SPAG4, CARD9, KCNA3, HSPH1, AMZ2, NDUFS4, ERBIN, QPCTL, ADAM20, INHBA, SMR3B, HOXA1, COL19A1, UBR4, SLC17A3, NAT1, AP3B1, F2RL3, EMC3, CYP7B1,
GTF2E1, FNDC3B, HTR1F, SRGN, BTBD18, MR1, BHMT, ASIP, MRPL41, LMAN1L, DCAF6, JMJD6, OR2J2, ANKRD34C, ZNF208, FAM13C, GABRA1, TNFSF14, MRPL58, BNC2, RAB1A, CEMIP2, RIDA, ATF7IP2, FNDC3A,
PARP4, KIAA0319L, DNAJC12, TSLIG3A, BCL2L10, ALDH3B1, GPR25, GFM1, MBNL2, ZP2, PPFIA4, CD207, SLFN12, RASSF9, MMP10, PTGDR2, CDX4, SLIT2, FTH1, FAS, SLC38A7, SEC13, GRAP2, KDM5B, PRRG3,
TNIP2, EHHADH, CCDC30, CARMIL1, KIAA0319, RBKS, DRD5, ABCC8, TANC2, HKDC1, GRM6, ATP8B3, FGD6, ATXN2, RHEB, TRPV5, GABARAPL1, RBM34, MTHFSD, MLXIP, SLC27A2, SLC10A2, DDX42, CERNA1, ASB9,
CD86, TRIM8, ORAI2, FBN2, DLC1, KLHL4, MEAK7, DCC, HARS2, TXNRD1, SPAG6, RBM12B-AS1, ECD, SLC16A4, TIMM17A, GRPEL1, FGF2, PSME3IP1, NIT2, TBCE, NME7, RPS6KB1, CYLC2, ADARB2, KANSL1L,
CCKBR, GRK1, KEL, CD1D, RALBP1, GNRHR, MCTS1, ITSN1, DSG3, PTPN1, TTC1, FMO5, CASK, RIPPLY3, PTGDR, PLEKHB2, RPS27L, ELF5, ZDHHC7, PDCD1, PEX2, APBB2, PBX1, MED13, CES2,
AFP, MARCO, LINC00472, NPY1R, BNIP3, TRIM68, CNOT4, GRIN2A, MAGED2, RNPEP, TFPI, SEC24A, RNASE6, TRIP6, PCDHB12, GUCY2C, MATN2, KCNJ13, LOC440434, LAMA1, DNASE2B, GUCY2F, NDUFB2, VPS8, SULT1E1,
NRBF2, NEUROG1, UGDH, LGR5, ADORA1, KRT34, ISL1, COL8A1, PSG11, CXCL6, EMILIN2, PAK3, SPON2, GPR45, CDKN1C, CXCL14, CCN5, NSUN7, MIR600HG, NECTIN1, PI4KB, RIMS2, SMPX, PTENP1, CANT1,
FOXJ1, STX6, MID1, DHRS3, CTAGE9, RS1, PIGB, NCF1C, NEK7, RPL23AP32, WNT1, FAM193A, STATH, VN1R1, ABCB11, CIDEA, SPIN2A, TRPC4, PTRH2, RAB40AL, MED7, PDE1B, SLC30A9, ZNF613, UTP25,
PDE10A, PRDM14, LMTK2, PIP4K2C, CCL16, NPY5R, FSHB, KIR2DS2, RBPMS, TRBV10-2, WWC1, PUDP, MRC2, VDAC1, SAP30BP, PIK3R5, KIAA0087, OR2B2, HAPLN2, ATXN10, SLC16A3, SLC10A1, TRIM22, SEC31A, RNF10,
H3C3, CD160, ZNF141, FMO6P, EIF6, EFCC1, QPRT, ARL3, PFKFB3, IL9, WRNIP1, PHKB, CD5, UBE2K, VWA5A, HMGCS2, GPR27, HPGDS, NCAN, AOAH, SCARA3, SUPT20H, CHML, GCNT3, SFT2D2,
ADAMTS5, THBS2, RGS5, OPA3, ITM2A, HAND1, CDA, PDZK1, ADAMTS3, SLC17A6, DYNC1LI2, CYP4B1, ZNF813, HPS1, SQOR, MOCS2, TP53BP1, NRXN1, PSMD12, PDE6H, DUSP8, ADD1, NEUROD1, MUC16, ADAMDEC1,
PALS1, FILIP1L, ANXA2P1, SSTR4, SETMAR, RHBDF2, PITX2, FEZF2, COPB2, ANXA2, TM9SF3, MED20, PCSK5, CLINT1, RPL23AP53, CYB5A, ARMCX2, NHLH2, ENTPD2, ARMCX4, GALR2, EFNA2, PSMC5, GYPE, DPYS,
TLL2, HGC6.3, ALDOB, CCDC186, TAL1, GPR75, NAT9, RBMS3, RPL32

Low expression (352):
SDC3, CYP51A1, CENPQ, VRK1, LMF2, EXOSC10, PWP2, TRAPPC12, CEP164, CDK5RAP2, CACTIN, TAF1B, NUP50, NXT1, GPAA1, CSNK1G2, HIRA, SBF1, ZNF574, EIF2B5, TAF11, STT3A, TRAK1, R3HDM4, SLC25A38,
UBE2D3, GTPBP3, ESF1, FANCG, EDC3, TBC1D17, CDC34, MAZ, ZMAT5, MANF, UPF1, GPX4, CEP85, MAPK3, RPS6KA4, SPPL2B, MTERF4, PANK2, RPA2, SPHK2, ISG20, SRSF4, UBE2M, UBP1, PHF2,
TMEM223, ILKAP, PRKCSH, WDR18, EIF1B, SIK2, TESK1, POLR2E, FOLR3, RTRAF, FASTKD4, POLE3, SRSF5, ODF2, HTRA2, HMG20B, URGCP, PDAP1, H1-10, ERCC3, PCNT, SREBF2, H2AZ2, RRP9, ANAPC2,
PRPF31, ALKBH1, DHX30, SNRK, NT5DC2, DDX24, HEYL, TCP11L1, THOP1, RBM42, ZDHHC18, ABHD17A, KIR2DS1, ILF3, MAD1L1, COQ7, STIM1, TRABD, BMI1, SPECC1L, POLDIP3, APBA3, SF3A2, PPP1R37, SP2,
XAB2, EWSR1, SAC3D1, AAGAB, CCNB1IP1, MRPL2, USP1, TOPORS, GPS2, ANKRD11, BLM, SKA1, CDC7, GANAB, CENPB, CTNS, UBXN6, TRMT2A, RASSF1, GMCL1, PSKH1, YWHAE, GPR21, NUDT3, COQ4,
TEX264, SYMPK, KLF13, ACTR1B, HYOU1, SLC25A17, BMAL1, PC, WDR74, CSNK2A1, CRBN, IER2, SAMM50, TBC1D13, UBR7, SCAP, PANK4, AKAP8L, NKAIN1, CENPA, SNRPB, ASRGL1, NDUFS7, PAGR1, CDK2,
MBD3, PAQR6, EDN1, PIGO, CALR, LSM2, PUS3, DEAF1, RNF40, PI4KA, SPOUT1, TM9SF1, SMC6, PIGK, ARF6, FDX1, SIAH2, BSG, PRR14, CDCA4, TAF6, PHF10, ZPR1, SIVA1, SAP30L,
HEMK1, TMEM38B, ACTR5, DDRGK1, RBM15B, SLC25A28, UGGT1, INTS5, AQP3, MARK2, RIPK1, GUSB, NUP62, TBC1D31, MYBPC3, CDC25B, FKBP1A, HIPK1, ADAP1, RDH5, DCAF11, ACOT8, RPS15, SARS2, INTS15,
PPIB, NAP1L4, QTRT1, NSMCE4A, ENTR1, GCAT, PPIG, TMEM259, MAP4K1, PRKY, ARID5A, CIRBP, SCRIB, AHSA1, FANCI, CDC37, ALG12, TOX4, GNA11, CLASP1, PRIM1, RBBP8, RHBDD3, SMARCB1, SNRNP40,
CHRNE, HHLA1, CNOT9, FKBP8, RDH11, IRF3, RTL10, U2AF1, IL17RA, SLC25A11, AKT1, CLPTM1, VCPKMT, KLC2, ZNF215, DGKZ, TIA1, PILRB, CLASP2, ZW10, BAG1, YY2, CPSF7, PIAS4, PGAP6,
HK2, TBX2, PTDSS2, TIMM13, YY1, VPS33A, NDST2, GTF2F1, SENP3, AIPL1, PARP2, BRD1, IDH3B, CSK, UQCRC1, DYNC1LI1, RESF1, SUPT16H, GLT8D1, RPS8, KRTAP5-9, CAD, SF3A1, WEE1, GRK2,
RCOR1, PBRM1, RHOT2, RANGAP1, LSS, TOR1B, PKD1P1, TIMM44, TMPO, EIF4G1, DLST, PAFAH1B2, MDC1, LMNB2, R3HDM2, ZNF778, FNTB, U2AF2, LYSET, AP3D1, CEP57, QRICH1, DIPK1A, SAFB, SIGMAR1,
GDPD3, CDC45, ILRUN, ACO2, GPR162, LSAMP, CDS2, POLRMT, NUP160, H2AC4, DR1, GGA1, KLK10, HNRNPUL1, USP33, TMED10, MARK3, SLC2A8, AAMP, PSD4, SDF4, NDUFA6, PTBP1, NABP2, TRMT1,
UBE2S, ZNF318, CAMSAP1, TCF7L1, TPP1, MSANTD2, SLC36A1, MAT1A, TLR4, DHX35, UBE2I, CIT, CD19, GPR161, TOMM22, PSMC3IP, RAD1, TOE1, DLAT, MSL1, ADAM15, CHSY1, CDC6, ABHD17B, SCD,
RBBP4, RPF1
